Organism: Canis lupus familiaris
Source: Gene Ontology annotations
Aspect: cellular component
Evidence codes: IEA electronic annotation

Genes annotated directly (1):
- SEC31B: part of, IEA

Further genes annotated to more specific terms (51):
NECAP2 DIPK2A ARCN1 CLTC AP1M2 A0A8I3MXM5 AP2A1 SEC23A AP2A2 CLTB LOC119868747 COPG1 CLTCL1 AP2M1 SEC13 CLBA1 COPB2 PHLPP2 SAR1A EPN1 CLTA SLC18A3 SEC24D SAR1B AP1G2
PEF1 COPB1 EPN3 CLINT1 COPZ2 SEC31A TBC1D5 COPA SYNRG ENTHD1 NECAP1 SCYL1 AP1S1 COPZ1 COPG2 AFTPH TMED3 AP2B1 AP1S2 STON1 EPN2 SEC24C SEC23B COPE SEC24A
SEC24B

GO term: vesicle coat
A membrane coat found on a coated vesicle.
Identifier: GO:0030120
Parent terms: is a membrane coat; part of coated vesicle membrane
Child terms with annotated genes: clathrin vesicle coat (28); COPI vesicle coat (12); COPII vesicle coat (12)
